Organism: Homo sapiens
Source: Enrichr library DepMap CRISPR GeneDependency CellLines 2023
Set type: genes whose CRISPR knockout reduces the fitness of a cancer cell line
Resource: https://depmap.org/

Genes (377):
RNF123, RRAGC, VGLL3, RANBP3, RPS10, SUGP2, SOS1, CYFIP1, SETDB1, STX4, RPL15, PTK2, INTS4, PDZK1, RSPH9, NSRP1, SMG1, SLC25A38, FGFR1OP2, STXBP3, RSRC2, ARF6, UAP1, HJV, GATAD2A,
MIMS1, TNPO1, RTTN, WDR26, TLN1, HAO2, NFATC2IP, RBM4B, AKIRIN1, FKBP1A, DNLZ, TMEM230, KMT2B, RAB7A, RPL21, BIRC6, YME1L1, OR4K1, COG7, ANKRD49, CNOT2, SAP130, MRPL9, NPM1, TYRO3,
NUDT16L1, PFKFB4, RBM10, OR4C46, KLF4, DNAJA1, CCDC43, CKS2, KCNJ9, TMEM167A, ZSWIM8, TOX4, HAPLN2, KRTAP10-9, CPAMD8, WARS2, LAT, LAMTOR4, CRAMP1, GOSR1, NFE2L2, SHC1, KIFBP, GATA3, ADAMTSL4,
RGP1, UBC, PCNT, SRRM2, NASP, OR1E2, EFNA3, RABL2A, LYSMD1, DPM2, FBXO7, HAP1, RBM33, RNF31, SNAP29, KCNC4, C9orf78, SLC39A10, DPM3, FBXL5, CDC25A, MSL1, GNAQ, SCAPER, PDCL3,
WDR36, TSGA10IP, DET1, MARCHF5, ZFC3H1, SMIM7, ZNF622, CEP97, DROSHA, ZNF468, KAT7, ATP5MG, AMBRA1, SIGLEC11, KAT2A, EXOC8, YWHAZ, MCMBP, UNC50, RHOA, SPCS1, LTF, HOXA9, NAALADL1, POGZ,
NDUFB1, CENPF, CHTF8, EGLN1, PC, KXD1, OR7G2, ALDOC, RPL13A, DPM1, EPC1, MTF1, CDK5RAP2, ICAM5, PDCL, NCKAP1, MANF, HUS1, CUL2, FAR2, HK2, KRAS, PSMF1, SLMAP, CASC3,
PALB2, LMNB1, EDC4, TFAP2D, CD276, UBE2H, TRIR, CSDE1, GABPB2, RAB10, NPEPPS, C1QTNF4, MT2A, PRRC2A, INHBE, INO80E, CNOT9, TPM4, TOMM70, WDR70, GRAP, ALX3, NWD1, STAG2, CCP110,
TTC5, SMARCA2, FOXK1, GCN1, HAX1, RPL36A, FAF2, CCND3, HSD3B1, ASCC3, LGALS9, MAEA, CEP85, CA5A, GOT2, KRABD5, RNF40, IGLON5, PITRM1, HMMR, TRIB1, YAP1, CIMAP3, ATP5PF, RRN3,
PIK3R4, SAMD4B, SINHCAF, SPRR1B, PYURF, CIT, BLTP2, SPNS1, RPS2, TIE1, KIAA1143, VPS16, CIART, NDE1, NFE2L3, TRAF2, ATP5PO, GMNN, APH1A, HSD3B7, PRDM10, H2AC21, BRCA2, ZNF143, MRPL58,
ZNF687, LCE3A, STRIP1, RAB6A, RELA, ZNF638, CDK6, HECTD1, CHTF18, ATP5ME, FIMP1, RBM5, SLC6A17, PIP4K2C, CDC42SE1, RPL35A, TIPE2, EIF1AY, ZNF658, FEM1B, FERMT2, PCNX3, ABHD17A, ARPP19, ZBTB39,
VPS53, USP18, UBA6, SV2A, TWF1, PHF12, SLC4A7, FOSL1, TOR1AIP2, PIGS, NUTM2A, RPSA, FCGR1A, DDN, RBSN, COXFA4, RFX5, SETD2, PTP4A1, MEAF6, SCNM1, LCE2C, CWC25, C1orf162, MEN1,
UBE2V1, RPL23A, SACK1D, RRAGA, DIDO1, GPI, VPS54, RPL6, MIOS, OVGP1, RPL41, TRIM9, TIMM8A, CYB561D1, STK40, CRTC3, OR7C2, SCYL1, UBIAD1, HSF1, UBE4B, KCNA10, ZNF593, MAGEA6, NFYA,
EEF1A1, IL6R, CDC25B, ASPM, AQP7, IMMT, RING1, BRAT1, WDR59, TSC22D2, RPL7L1, TXNRD1, IDH3A, IREB2, CEP135, MYBPHL, PRUNE1, CHTOP, MAP3K11, WDR73, CERS2, TAFAZZIN, E2F1, TRMT10C, COG4,
LGALS9B, GRHL2, GOLGA8N, CTDNEP1, ZC3H13, DDX17, CRTC2, LAMTOR1, ZNF730, VOPP1, DUXA, AMY2A, TEAD1, MYBL2, SNRPD3, MRPL24, KRT8, MZT2A, OR6C6, YPEL1, SPAG5, LSM14A, SOCS3, VPS52, CHKA,
UBA5, ARHGEF7, HYDIN, TMEM11, ZNF91, COG6, CITED4, COP1, CXCL2, DSCC1, ABHD11, ARMC6, EPOP, KCTD10, PPP6R3, TUBB4B, RIPK3, UBE2Z, ID3, IER3IP1, UBE2S, LCE1F, OLFML3, PKN2, FOXM1,
KRT83, SUZ12

Gene list: NCI-H1568
